Organism: Homo sapiens
Source: miEAA, miRTarBase mature

microRNAs (1):
- hsa-miR-146a-5p

microRNA set: SNTG2
